Organism: Bos taurus
Source: Gene Ontology annotations
Aspect: biological process
Evidence codes: IBA biological aspect of ancestor

Genes annotated directly (1):
- FHIT (fragile histidine triad diadenosine triphosphatase): involved in, IBA

GO term: diadenosine triphosphate catabolic process
The chemical reactions and pathways resulting in the breakdown of diadenosine triphosphate, a derivative of the nucleoside adenosine with three phosphate groups attached.
Identifier: GO:0015964
Synonyms: diadenosine triphosphate breakdown; diadenosine triphosphate catabolism; diadenosine triphosphate degradation
Parent terms: is a diadenosine polyphosphate catabolic process
